Organism: Dictyostelium discoideum
Source: Gene Ontology annotations
Aspect: cellular component
Evidence codes: IBA biological aspect of ancestor; IEA electronic annotation; ISS sequence or structural similarity

Genes annotated directly (7):
- atp6: part of, IEA; IBA
- atp9: part of, IEA; IBA
- atp5D: part of, IEA; ISS; IBA
- atp5b: part of, IEA; ISS; IBA
- atp5C1: part of, IEA; ISS
- atp1: part of, IEA; IBA
- atp5e: part of, IEA

GO term: proton-transporting ATP synthase complex
A proton-transporting two-sector ATPase complex that catalyzes the phosphorylation of ADP to ATP during oxidative phosphorylation. The complex comprises a membrane sector (F0) that carries out proton transport and a cytoplasmic compartment sector (F1) that catalyzes ATP synthesis by a rotational mechanism; the extramembrane sector (containing 3 a and 3 b subunits) is connected via the d-subunit to the membrane sector by several smaller subunits. Within this complex, the g and e subunits and the 9-12 c subunits rotate by consecutive 120 degree angles and perform parts of ATP synthesis. This movement is driven by the hydrogen ion electrochemical potential gradient.
Identifier: GO:0045259
Synonyms: F1-F0 complex; hydrogen-translocating F-type ATPase complex; hydrogen-transporting ATP synthase complex
Parent terms: is a proton-transporting two-sector ATPase complex; is a cation channel complex; is a respiratory chain complex; is a catalytic complex
